Organism: Mus musculus
Source: CellMarker 2.0
Tissue: Lymph node
Condition: normal

Marker genes (9):
- Tcf7 (transcription factor 7, T cell specific): experiment (PMID 30772378)
- Tcrb (T cell receptor beta chain): experiment (PMID 35449415)
- Trbc2 (T cell receptor beta, constant 2): experiment (PMID 30772378)
- TCRβ: experiment (PMID 30772378)
- Cd3e (CD3 antigen, epsilon polypeptide): reported as CD3; experiment (PMID 25186098, 30772378)
- Cd19 (CD19 antigen): experiment (PMID 30772378)
- Cd28 (CD28 antigen): experiment (PMID 33589839)
- MEL-14: experiment (PMID 1909300)
- Thy1 (thymus cell antigen 1, theta): experiment (PMID 30772378)

Cell type: T cell, Lymph node
Cell Ontology: CL:0000084
Papers: Single-Cell Analysis of Diverse Pathogen Responses Defines a Molecular Roadmap for Generating Antigen-Specific Immunity. Cell systems 2019 (PMID 30772378) | Distribution of MEL-14+ cells in various lymphoid tissues. Immunobiology 1991 (PMID 1909300) | Immunophenotyping does not improve predictivity of the local lymph node assay in mice. Journal of applied toxicology : JAT 2014 (PMID 25186098) | Joint probabilistic modeling of single-cell multi-omic data with totalVI. Nature methods 2021 (PMID 33589839) | DestVI identifies continuums of cell types in spatial transcriptomics data. Nature biotechnology 2022 (PMID 35449415)
